Organism: Rattus norvegicus
Source: Rat Genome Database Pathway Ontology annotations
Evidence codes: IDA direct assay; IMP mutant phenotype; ISO sequence orthology; TAS traceable author statement

Genes annotated directly (17):
- Avp (arginine vasopressin): IMP PMID:18299204; TAS PMID:12942143; TAS PMID:18431594; 1 more
- Gna11 (G protein subunit alpha 11): ISO PMID:14624682
- Vamp2 (vesicle-associated membrane protein 2): ISO PMID:18431594
- Aqp2 (aquaporin 2): IDA PMID:15037626; IDA PMID:15579502; IMP PMID:18971210; 1 more
- Rab11a (RAB11a, member RAS oncogene family): ISO PMID:17156409; ISO PMID:18431594
- Pde4d (phosphodiesterase 4D): ISO PMID:18431594
- Gnaq (G protein subunit alpha q): ISO PMID:14624682
- Sipa1 (signal-induced proliferation-associated 1): ISO PMID:18431594
- Adcy6 (adenylate cyclase 6): IDA PMID:15579502; IMP PMID:18971210; ISO PMID:18431594
- Avpr1a (arginine vasopressin receptor 1A): TAS PMID:12942143; ISO PMID:14624682
- Snap23 (synaptosome associated protein 23): TAS PMID:18431594
- Avpr2 (arginine vasopressin receptor 2): IMP PMID:18971210; TAS PMID:11882591; TAS PMID:18431594; 1 more
- Gnas (GNAS complex locus): IDA PMID:15579502; IMP PMID:18971210; ISO PMID:14624682; 1 more
- Rab11fip2 (RAB11 family interacting protein 2): ISO PMID:17156409; ISO PMID:18431594
- Avpr1b (arginine vasopressin receptor 1B): IDA PMID:19047484; TAS PMID:7624319; ISO PMID:14624682
- Akap7 (A-kinase anchoring protein 7): IDA PMID:15037626; ISO PMID:18431594
- Myo5b (myosin Vb): IMP PMID:17156409; TAS PMID:18431594

Further genes annotated to more specific terms (38):
- Dync2h1 (dynein cytoplasmic 2 heavy chain 1)
- Aqp3 (aquaporin 3 (Gill blood group))
- Dctn1 (dynactin subunit 1)
- Creb3l1 (cAMP responsive element binding protein 3-like 1)
- Dctn2 (dynactin subunit 2)
- Arhgdia (Rho GDP dissociation inhibitor alpha)
- Nsf (N-ethylmaleimide sensitive factor, vesicle fusing ATPase)
- Adcy9 (adenylate cyclase 9)
- Creb1 (cAMP responsive element binding protein 1)
- Fshr (follicle stimulating hormone receptor)
- Rab11b (RAB11B, member RAS oncogene family)
- Dctn6 (dynactin subunit 6)
- Dynll2 (dynein light chain LC8-type 2)
- Stx4 (syntaxin 4)
- Dync2li1 (dynein cytoplasmic 2 light intermediate chain 1)
- Dync1h1 (dynein cytoplasmic 1 heavy chain 1)
- Creb3l2 (cAMP responsive element binding protein 3-like 2)
- Arhgdib (Rho GDP dissociation inhibitor beta)
- Creb3l3 (cAMP responsive element binding protein 3-like 3)
- Dctn5 (dynactin subunit 5)
- Dync1i1 (dynein cytoplasmic 1 intermediate chain 1)
- Dync1li1 (dynein cytoplasmic 1 light intermediate chain 1)
- Rab5a (RAB5A, member RAS oncogene family)
- Rab5b (RAB5B, member RAS oncogene family)
- Creb3l4 (cAMP responsive element binding protein 3-like 4)
- Adcy2 (adenylate cyclase 2)
- Gng12 (G protein subunit gamma 12)
- Aqp4 (aquaporin 4)
- Dync1i2 (dynein cytoplasmic 1 intermediate chain 2)
- Adcy3 (adenylate cyclase 3)
- Prkaca (protein kinase cAMP-activated catalytic subunit alpha)
- Prkx (protein kinase cAMP-dependent X-linked catalytic subunit)
- Rab5c (RAB5C, member RAS oncogene family)
- Dync1li2 (dynein, cytoplasmic 1 light intermediate chain 2)
- Dynll1 (dynein light chain LC8-type 1)
- Gnb1 (G protein subunit beta 1)
- Dctn4 (dynactin subunit 4)
- Prkacb (protein kinase cAMP-activated catalytic subunit beta)

Pathway: vasopressin signaling pathway
The hormone vasopressin plays central roles in cardiovascular and water homeostasis by signaling via two receptor types, G-protein coupled receptors coupling to particular G alpha subunits of heterotrimeric G proteins.
Identifier: PW:0000491
Parent terms: is a peptide and protein hormone signaling pathway; part of cardiovascular system homeostasis pathway
Child terms with annotated genes: vasopressin signaling pathway via receptor type 1 (5); vasopressin signaling pathway via receptor type 2 (51)
